GO Biological Process Annotations 2023
Organism: Homo sapiens
Source: Harmonizome
curated annotations of genes with biological processes

## regulation of termination of RNA polymerase II transcription, poly(A)-coupled
Any process that modulates the frequency, rate or extent of termination of RNA polymerase II transcription, poly(A)-coupled. (Gene Ontology, GO_2000804)
Genes: SCAF4, SCAF8, SETX

## negative regulation of transcription initiation by RNA polymerase II
Any process that decreases the rate, frequency or extent of a process involved in starting transcription from an RNA polymerase II promoter. (Gene Ontology, GO_0060633)
Genes: HEY2, HMGB1, PCID2, THRA, ZNF451

## glial cell-derived neurotrophic factor receptor signaling pathway
The series of molecular signals generated as a consequence of a glial cell-derived neurotrophic factor receptor binding to one of its physiological ligands. (Gene Ontology, GO_0035860)
Genes: GDF15, GFRAL, RET, SULF1, SULF2

## calcitonin gene-related peptide receptor signaling pathway
Genes: CALCRL, RAMP1

## negative regulation of transcription of nucleolar large rRNA by RNA polymerase I
Any process that stops, prevents or reduces the frequency, rate or extent of transcription of nuclear large rRNA transcript from RNA polymerase I promoter. (Gene Ontology, GO_1901837)
Genes: MACROH2A1, MACROH2A2, NOP53

## positive regulation of hepatocyte growth factor receptor signaling pathway
Any process that activates or increases the frequency, rate or extent of hepatocyte growth factor receptor signaling pathway. (Gene Ontology, GO_1902204)
Genes: ESM1

## recruitment of mRNA capping enzyme to RNA polymerase II holoenzyme complex
The process in which the guanylyltransferase enzyme responsible for adding a 7-methylguanosine cap on pre-mRNA becomes associated with the RNA polymerase II holoenzyme complex and the 5' end of a transcript. (Gene Ontology, GO_0036031)
Genes: RAMACL, RAMAC

## negative regulation of DNA-templated transcription initiation
Any process that stops, prevents, or reduces the frequency, rate or extent of DNA-templated transcription initiation. (Gene Ontology, GO_2000143)
Genes: HEY2, PCID2, THRA, ZNF451

## positive regulation of cell proliferation by VEGF-activated platelet derived growth factor receptor signaling pathway
A series of molecular signals initiated by the binding of a vascular endothelial growth factor (VEGF) to a platelet-derived growth factor receptor (PDGFR) on the surface of a cell, which activates or increases the frequency, rate or extent of cell proliferation. (Gene Ontology, GO_0038091)
Genes: PDGFRA, PDGFRB, VEGFA

## G protein-coupled receptor signaling pathway coupled to cGMP nucleotide second messenger
The series of molecular signals generated as a consequence of a G-protein coupled receptor binding to its physiological ligand, followed by activation of guanylyl cyclase (GC) activity and a subsequent increase in the concentration of cyclic GMP (cGMP). (Gene Ontology, GO_0007199)
Genes: AGT, AGTR2

## carbon catabolite regulation of transcription from RNA polymerase II promoter
A transcription regulation process in which the presence of one carbon source leads to the modulation of the frequency, rate, or extent of transcription, from an RNA polymerase II promoter, of specific genes involved in the metabolism of other carbon sources. (Gene Ontology, GO_0000429)
Genes: USF1, USF2

## negative regulation of fibroblast growth factor receptor signaling pathway involved in neural plate anterior/posterior pattern formation
Any process that stops, prevents or reduces the frequency, rate or extent of fibroblast growth factor receptor signaling pathway involved in neural plate anterior/posterior pattern formation. (Gene Ontology, GO_2000314)
Genes: FUZ

## transcription open complex formation at RNA polymerase II promoter
Genes: GTF2E1

## negative regulation of transcription by transcription factor localization
Any process that stops, prevents, or reduces the frequency, rate or extent of DNA-dependent transcription using a mechanism that involves the localization of a transcription factor. (Gene Ontology, GO_0010621)
Genes: HEY2, HHEX, ID1, SUMO1

## desensitization of G protein-coupled receptor signaling pathway by arrestin
The process that inhibits the signaling function of a G-protein coupled receptor by uncoupling the receptor from its downstream G proteins. (Gene Ontology, GO_0002032)
Genes: ADRB2, ADRB3, ARRB2

## regulation of hepatocyte growth factor receptor signaling pathway
Any process that modulates the frequency, rate or extent of hepatocyte growth factor receptor signaling pathway. (Gene Ontology, GO_1902202)
Genes: ADAMTS12, ESM1, PTPN1, PTPN2

## regulation of snRNA transcription by RNA polymerase II
Genes: CC2D1A, LARP7, MEPCE, MYOD1, ZNF143

## regulation of platelet-derived growth factor receptor-beta signaling pathway
Any process that modulates the frequency, rate or extent of platelet-derived growth factor receptor-beta signaling pathway. (Gene Ontology, GO_2000586)
Genes: HIP1, HIP1R, LRP1, PTPN12, PTPN2

## regulation of telomeric DNA binding
Genes: PINX1, TNKS

## vascular endothelial growth factor receptor-2 signaling pathway
Any series of molecular signals initiated by the binding of an extracellular ligand to a vascular endothelial growth factor receptor-2 (VEGFR-2) located on the surface of the receiving cell, and ending with regulation of a downstream cellular process, e.g. transcription. (Gene Ontology, GO_0036324)
Genes: CLEC14A, DAB2IP, KDR, PDCD6, SLC31A1, VEGFA

## positive regulation of single-stranded telomeric DNA binding
Any process that increases the frequency, rate or extent of single-stranded telomeric DNA binding. (Gene Ontology, GO_0060381)
Genes: ACD

## negative regulation of G1/S transition of mitotic cell cycle by negative regulation of transcription from RNA polymerase II promoter
Any process that stops, prevents, or reduces the frequency, rate or extent of G1/S transition of mitotic cell cycle by stopping, preventing, or reducing the frequency, rate or extent of transcription from an RNA polymerase II promoter. (Gene Ontology, GO_1900477)
Genes: NACC2

## positive regulation of RNA polymerase II transcription preinitiation complex assembly
Any process that activates or increases the frequency, rate or extent of RNA polymerase II transcriptional preinitiation complex assembly. (Gene Ontology, GO_0045899)
Genes: PSMC6, TP53

## DNA replication, synthesis of RNA primer
The synthesis of a short RNA polymer, usually 4-15 nucleotides long, using one strand of unwound DNA as a template; the RNA then serves as a primer from which DNA polymerases extend synthesis. (Gene Ontology, GO_0006269)
Genes: HELB, POLA1, POLA2, PRIM1, PRIM2

## transcriptional start site selection at RNA polymerase II promoter
Genes: GTF2B

## negative regulation of transcription from RNA polymerase II promoter involved in smooth muscle cell differentiation
Any negative regulation of transcription from RNA polymerase II promoter that is involved in smooth muscle cell differentiation. (Gene Ontology, GO_2000820)
Genes: HEY1, HEY2

## positive regulation of DNA damage response, signal transduction by p53 class mediator resulting in transcription of p21 class mediator
Any process that activates or increases the frequency, rate or extent of DNA damage response, signal transduction by p53 class mediator resulting in transcription of p21 class mediator. (Gene Ontology, GO_1902164)
Genes: ING4, PYHIN1, RPL26, ZNF385A, ZNHIT1

## fibroblast growth factor receptor apoptotic signaling pathway
An apoptotic signaling pathway that starts with a ligand binding to, or being withdrawn from, a fibroblast growth factor receptor (FGFR). (Gene Ontology, GO_1902178)
Genes: FGFR3

## RNA polymerase II core complex assembly
Genes: GTF2B, PFDN5

## negative regulation of RNA-dependent RNA polymerase activity
Any process that stops, prevents or reduces the frequency, rate or extent of RNA-directed RNA polymerase activity. (Gene Ontology, GO_1900260)
Genes: EIF4A2

